cellular response to oxidative stress (GO:0034599)
Homo sapiens, miEAA, GO Annotations mature

microRNAs (1):
hsa-miR-135a-5p
